Organism: Homo sapiens
Source: DSigDB
Evidence: kinase inhibitor profiling, GSK panel

Targets (1):
- MAPK14 (mitogen-activated protein kinase 14): 8.95% of control activity at 1uM

Compound: GW569293E
